# T helper2 (Th2) cell, Undefined

Organism: Homo sapiens
Source: CellMarker 2.0
Tissue: Undefined
Condition: normal

Marker genes (29):
- BATF (basic leucine zipper ATF-like transcription factor): company (PMID )
- CCR3 (C-C motif chemokine receptor 3): reported as CD193; company (PMID )
- CCR4 (C-C motif chemokine receptor 4): reported as CD194; company (PMID )
- CCR7 (C-C motif chemokine receptor 7): reported as CD197; company (PMID )
- CCR8 (C-C motif chemokine receptor 8): company (PMID )
- CD198: company (PMID )
- CD4 (CD4 molecule): company (PMID )
- CSF2 (colony stimulating factor 2): company (PMID )
- CXCR4 (C-X-C motif chemokine receptor 4): reported as CD184; company (PMID )
- GATA3 (GATA binding protein 3): company (PMID )
- HAVCR1 (hepatitis A virus cellular receptor 1): reported as CD365; company (PMID )
- ICOS (inducible T cell costimulator): reported as CD278; company (PMID )
- IL-1R: company (PMID )
- IL-25R: company (PMID )
- IL-33: company (PMID )
- IL10 (interleukin 10): reported as IL-10; company (PMID )
- IL13 (interleukin 13): reported as IL-13; company (PMID )
- IL2 (interleukin 2): reported as IL-2; company (PMID )
- IL33R (interleukin 33 receptor): company (PMID )
- IL4 (interleukin 4): reported as IL-4; company (PMID )
- IL5 (interleukin 5): reported as IL-5; company (PMID )
- IL6 (interleukin 6): reported as IL-6; company (PMID )
- IL9 (interleukin 9): reported as IL-9; company (PMID )
- IRF4 (interferon regulatory factor 4): company (PMID )
- MAF (MAF bZIP transcription factor): company (PMID )
- PTGDR2 (prostaglandin D2 receptor 2): company (PMID )
- STAT5A (signal transducer and activator of transcription 5A): reported as STAT5; company (PMID )
- STAT6 (signal transducer and activator of transcription 6): company (PMID )
- TNF-RI: company (PMID )

Cell Ontology: CL:0000546
